Organism: Homo sapiens
Source: Harmonizome dataset Sanger Dependency Map Cancer Cell Line Proteomics
Set type: cell line
Association: gene-cell line associations by differential expression of genes across cell lines
Measurement: protein expression by mass spectrometry

Higher abundance (100):
- ALDH1L1 (aldehyde dehydrogenase 1 family member L1)
- ALDH1L2 (aldehyde dehydrogenase 1 family member L2)
- ANKZF1 (ankyrin repeat and zinc finger peptidyl tRNA hydrolase 1)
- ARF4 (ARF GTPase 4)
- ARHGEF2 (Rho/Rac guanine nucleotide exchange factor 2)
- ARSB (arylsulfatase B)
- ASNS (asparagine synthetase (glutamine-hydrolyzing))
- BPGM (bisphosphoglycerate mutase)
- BRI3 (brain protein I3)
- CABP7 (calcium binding protein 7)
- CALD1 (caldesmon 1)
- CALU (calumenin)
- CAMK2D (calcium/calmodulin dependent protein kinase II delta)
- CDH17 (cadherin 17)
- CDH26 (cadherin 26)
- CHPF (chondroitin polymerizing factor)
- CIAO1 (cytosolic iron-sulfur assembly component 1)
- CKAP4 (cytoskeleton associated protein 4)
- CLIP2 (CAP-Gly domain containing linker protein 2)
- COG4 (component of oligomeric golgi complex 4)
- COL15A1 (collagen type XV alpha 1 chain)
- COL18A1 (collagen type XVIII alpha 1 chain)
- COL6A1 (collagen type VI alpha 1 chain)
- COL6A2 (collagen type VI alpha 2 chain)
- COL6A3 (collagen type VI alpha 3 chain)
- COPS7A (COP9 signalosome subunit 7A)
- CPQ (carboxypeptidase Q)
- CRTAP (cartilage associated protein)
- CSPG4 (chondroitin sulfate proteoglycan 4)
- CYFIP1 (cytoplasmic FMR1 interacting protein 1)
- DENND5B (DENN domain containing 5B)
- DHFR (dihydrofolate reductase)
- DNAJC30 (DnaJ heat shock protein family (Hsp40) member C30)
- DSP (desmoplakin)
- DUS2 (dihydrouridine synthase 2)
- ELOA (elongin A)
- FAT1 (FAT atypical cadherin 1)
- FBLN1 (fibulin 1)
- FKBP10 (FKBP prolyl isomerase 10)
- FKBP9 (FKBP prolyl isomerase 9)
- FN1 (fibronectin 1)
- GBA1 (glucosylceramidase beta 1)
- GEMIN6 (gem nuclear organelle associated protein 6)
- GLB1 (galactosidase beta 1)
- GUSB (glucuronidase beta)
- HAUS8 (HAUS augmin like complex subunit 8)
- HSPG2 (heparan sulfate proteoglycan 2)
- IFT20 (intraflagellar transport 20)
- ITGA1 (integrin subunit alpha 1)
- ITIH2 (inter-alpha-trypsin inhibitor heavy chain 2)
- KANK2 (KN motif and ankyrin repeat domains 2)
- LAMB1 (laminin subunit beta 1)
- LAMC1 (laminin subunit gamma 1)
- LMAN1 (lectin, mannose binding 1)
- LOC101928236 (uncharacterized LOC101928236)
- LRRC32 (leucine rich repeat containing 32)
- LRRK1 (leucine rich repeat kinase 1)
- MLKL (mixed lineage kinase domain like pseudokinase)
- MYOZ2 (myozenin 2)
- NAGLU (N-acetyl-alpha-glucosaminidase)
- NCAPD3 (non-SMC condensin II complex subunit D3)
- NT5C (5', 3'-nucleotidase, cytosolic)
- OGFOD3 (2-oxoglutarate and iron dependent oxygenase domain containing 3)
- P3H1 (prolyl 3-hydroxylase 1)
- P4HA2 (prolyl 4-hydroxylase subunit alpha 2)
- PCDHB4 (protocadherin beta 4)
- PCOLCE (procollagen C-endopeptidase enhancer)
- PLBD2 (phospholipase B domain containing 2)
- PLD2 (phospholipase D2)
- PRKACB (protein kinase cAMP-activated catalytic subunit beta)
- PRSS23 (serine protease 23)
- PSAT1 (phosphoserine aminotransferase 1)
- RAB23 (RAB23, member RAS oncogene family)
- REXO2 (RNA exonuclease 2)
- RNF20 (ring finger protein 20)
- RRAGC (Ras related GTP binding C)
- SDE2 (spliceosome associated SDE2)
- SEC24D (SEC24 homolog D, COPII component)
- SERPINH1 (serpin family H member 1)
- SFSWAP (splicing factor SWAP)
- SLFN5 (schlafen family member 5)
- SMPD1 (sphingomyelin phosphodiesterase 1)
- SMYD5 (SMYD family member 5)
- SNF8 (SNF8 subunit of ESCRT-II)
- SNU13 (small nuclear ribonucleoprotein 13)
- SORBS2 (sorbin and SH3 domain containing 2)
- SPARC (secreted protein acidic and cysteine rich)
- SPTY2D1 (SPT2 chromatin protein domain containing 1)
- SYNE3 (spectrin repeat containing nuclear envelope family member 3)
- TGFB1 (transforming growth factor beta 1)
- TMEM223 (transmembrane protein 223)
- TMX3 (thioredoxin related transmembrane protein 3)
- TPM4 (tropomyosin 4)
- TPP1 (tripeptidyl peptidase 1)
- TTC9C (tetratricopeptide repeat domain 9C)
- TUB (TUB bipartite transcription factor)
- USP11 (ubiquitin specific peptidase 11)
- YEATS4 (YEATS domain containing 4)
- ZNF800 (zinc finger protein 800)
- ZNHIT2 (zinc finger HIT-type containing 2)

Lower abundance (99):
ACTL6A ALYREF ARHGAP30 BOD1L1 C19orf53 C20orf204 CBX3 CCAR1 CD320 CDK18 CENPC CENPF CHD4 CHERP COG5 COIL CSF3 DAXX DDX50 DHX37 EXOSC7 EXOSC8 GABARAPL2 GATAD2A GEMIN5
GMEB2 GPATCH8 GPKOW GTF2F1 GTF3C3 HCFC1 HMGN1 HNRNPA1 IFT88 IK IRF2BP2 ISOC1 KHK KLF16 LDAH LYPLA1 MEF2D MRPL3 MTA2 MTR NEUROD1 NFYC NME7 NOLC1 NOM1
NOP9 NPM3 NYX PAF1 PLAG1 POLD3 POLDIP3 PRDX3 PRPF40A RBM17 RBM26 RBM39 RING1 SAMD1 SCEL SF3B5 SLC4A1AP SLC6A3 SMARCA5 SMC3 SMC6 SMNDC1 SNIP1 SNRPE SRRM1
SRSF1 SRSF7 SSRP1 SUPT16H TARDBP TARS2 TCF20 THUMPD1 TOE1 TOP1 TOP2A TPRKB TPX2 TRA2B TRIM33 TRIP12 TRMT61B TSR1 TUBA8 U2SURP USP13 USP7 YTHDC1 ZNF24

Set: DK-MG
cell line derived from Glioblastoma Tumour (Cell Model Passports, SIDM00947)
Link: https://cellmodelpassports.sanger.ac.uk/passports/SIDM00947
